# USF2_K562_hg19_1 (part 1 of 2)

Organism: Homo sapiens
Source: Harmonizome dataset ENCODE Transcription Factor Binding Site Profiles
Set type: transcription factor binding site profile
Association: gene-transcription factor binding site profile associations by binding of transcription factor near transcription start site of gene in cell line
Measurement: transcription factor DNA-binding by ChIP-seq

Genes (3120):
AARS1, AASDH, AATF, ABCA17P, ABCA3, ABCB10, ABCB6, ABCB8, ABCF2, ABCF3, ABHD11, ABHD17B, ABHD8, ABRAXAS1, ACAA1, ACAD9, ACAP2, ACAP3, ACBD6, ACCS, ACHE, ACIN1, ACLY, ACOT11, ACOT13,
ACOT7, ACOX1, ACOX3, ACP2, ACTB, ACTG1, ACTL8, ACTMAP, ACTN2, ACTR3B, ACTR3C, ACTR6, ACY1, ADAM10, ADAM9, ADAMTS3, ADAMTS6, ADAR, ADAT3, ADCK1, ADCY10, ADHFE1, ADI1, ADIPOR1, ADIRF,
ADISSP, ADK, ADNP, ADNP2, AFAP1-AS1, AFDN, AFDN-DT, AFF4, AFG1L, AFG3L2, AGAP3, AGBL3, AGO4, AGPAT1, AGTRAP, AHCYL2, AIDA, AIF1L, AIMP2, AK2, AKAP1, AKAP10, AKAP11, AKAP8, AKAP9,
AKIRIN1, AKIRIN2, AKR1A1, AKR7A2, AKT1S1, ALDH16A1, ALDH3A2, ALDH4A1, ALDH6A1, ALDOA, ALDOC, ALG1, ALG3, ALG6, ALKBH2, ALKBH8, AMDHD2, AMIGO2, AMMECR1L, AMN1, AMPD2, ANAPC1, ANAPC13, ANAPC15, ANAPC5,
ANGEL1, ANGEL2, ANKHD1, ANKHD1-EIF4EBP3, ANKRA2, ANKRD12, ANKRD13C, ANKRD13C-DT, ANKRD13D, ANKRD27, ANKRD30BL, ANKRD42, ANKRD50, ANLN, ANO8, ANTKMT, ANXA11, ANXA2R, ANXA6, AOC4P, AOPEP, AP1AR, AP1S2, AP3D1, AP3M1,
AP4B1, AP4E1, AP4M1, AP5Z1, APBB3, APEX1, APOA5, APOBEC3C, APOE, APRT, ARAP1, ARF5, ARFGAP3, ARFGEF2, ARHGAP1, ARHGAP12, ARHGAP4, ARHGAP45, ARHGDIA, ARHGEF10, ARID3A, ARIH2, ARIH2OS, ARL14EP, ARL15,
ARL16, ARL2, ARL2-SNX15, ARL3, ARL4A, ARL5A, ARMC10, ARMC5, ARMC6, ARMC9, ARMCX3, ARMCX6, ARPC1A, ARPC5, ARRDC3, ARRDC4, ARSK, ARTN, ARVCF, ASAH1, ASB10, ASB7, ASCC2, ASH2L, ASL,
ASNSD1, ASPH, ASPSCR1, ASXL2, ATAD2, ATAD3A, ATF1, ATF2, ATF4, ATF5, ATF6B, ATF7, ATF7IP, ATF7IP2, ATG14, ATG16L1, ATG16L2, ATG2B, ATG3, ATG5, ATIC, ATL2, ATL3, ATM, ATOSA,
ATOSB, ATP1B3, ATP23, ATP5IF1, ATP5MC1, ATP5ME, ATP5MF, ATP5MF-PTCD1, ATP5PB, ATP6AP1, ATP6V0B, ATP6V0C, ATP6V0D1, ATP6V0E1, ATP6V0E2, ATP6V1A, ATP6V1B2, ATP6V1C1, ATP6V1D, ATP6V1E1, ATP6V1F, ATP6V1G1, ATP6V1H, ATP7A, ATPAF2,
ATXN1L, ATXN2, ATXN3, ATXN7L3, AURKAIP1, AVL9, AVPI1, B2M, B3GALNT2, B3GALT2, B3GALT6, B3GAT3, B3GNT3, B3GNT9, B4GALT2, BAG1, BAMBI, BARD1, BATF3, BAX, BCAP29, BCAS3, BCKDHA, BCL6, BCL7C,
BCL9L, BCLAF1, BCOR, BEND6, BEST4, BEX2, BEX4, BFAR, BHLHE40, BHLHE41, BICD1, BICDL1, BIRC2, BIRC6, BLM, BLOC1S1, BLOC1S1-RDH5, BLOC1S3, BLOC1S6, BLVRB, BMF, BMP2K, BNIP3L, BOD1, BOLA1,
BPGM, BPTF, BRCA1, BRCA2, BRF2, BROX, BRPF1, BSDC1, BSG, BST2, BTBD7, BTF3, BTF3L4, BTG1, BTG2, BTK, BUB3, BUD23, C10orf53, C11ORF48, C11orf58, C12orf43, C12orf57, C12orf76, C14orf119,
C14orf93, C15orf40, C15orf61, C17orf75, C17orf78, C19orf25, C19orf47, C19orf48P, C1D, C1orf174, C1orf216, C1orf35, C1orf74, C1QTNF4, C21orf58, C22orf39, C2orf42, C2orf76, C5orf24, C6orf120, C6orf52, C6orf62, C7orf25, C8orf74, C9orf163,
C9orf43, C9orf78, C9orf85, CABLES1, CACUL1, CACYBP, CAD, CAHM, CALB1, CALR, CALU, CAMK1, CAMKK1, CAMLG, CAMTA1, CAND2, CANX, CAP1, CAPG, CAPN10, CAPN7, CAPRIN1, CAPZB, CARD19, CATSPERD,
CBARP, CBLL1, CBR1, CBX3, CBX4, CBX5, CBX6, CBX8, CC2D1B, CCAR1, CCDC116, CCDC124, CCDC126, CCDC136, CCDC148, CCDC162P, CCDC183, CCDC25, CCDC28A, CCDC32, CCDC47, CCDC57, CCDC61, CCDC71L, CCDC86,
CCDC9, CCDC93, CCN1, CCNB1, CCNB2, CCND3, CCNG2, CCNI, CCNL2, CCNQ, CCNT1, CCNYL1, CCPG1, CCT3, CCT4, CD164, CD2BP2, CD320, CD46, CD55, CD59, CD63, CD68, CD8A, CDC25B,
CDC27, CDC37, CDC42SE2, CDCA4, CDH24, CDIN1, CDIP1, CDK19, CDK2, CDK20, CDK2AP1, CDK2AP2, CDK4, CDK5RAP3, CDK7, CDKN2C, CDNF, CDV3, CENPA, CENPF, CENPL, CENPM, CENPN, CENPP, CENPQ,
CENPS, CENPS-CORT, CENPU, CEP120, CEP162, CEP192, CEP250, CEP350, CEP57, CEP57L1, CEP63, CEP85, CEP95, CEP97, CERS6, CETN3, CFAP119, CFAP221, CFAP298, CFAP57, CFDP1, CFL1, CFL2, CHAF1A, CHCHD3,
CHCHD4, CHCHD5, CHD9, CHEK1, CHEK2, CHIC1, CHKA, CHM, CHMP1B, CHMP4A, CHMP5, CHPF2, CHPT1, CHRAC1, CHSY1, CHTOP, CIAO1, CIAO2A, CIMAP1B, CIMIP6, CIPC, CIRBP, CIRBP-AS1, CISD1, CISD2,
CITED2, CKAP5, CKLF, CKLF-CMTM1, CLASP1, CLCN6, CLCN7, CLIC4, CLIP1, CLK4, CLN3, CLN6, CLN8, CLPB, CLTC, CLTCL1, CLUH, CMBL, CMC2, CMIP, CMPK1, CMTR2, CNDP2, CNN2, CNNM3,
CNOT1, CNOT4, CNPPD1, CNPY2, CNPY3, CNPY4, CNST, CNTF, CNTROB, COA7, COG5, COL6A4P1, COLGALT2, COMMD10, COMMD3, COMMD3-BMI1, COMMD4, COMMD8, COMMD9, COMTD1, COPB2, COPE, COPRS, COPS7A, COPZ1,
COQ4, COQ7, COQ8A, CORO1C, CORO7, CORO7-PAM16, COX14, COX18, COX20, COX5A, COX7C, CPEB1, CPEB4, CPED1, CPLX2, CPT1A, CRB3, CRCP, CREB3L4, CREBRF, CREG1, CRK, CROCCP2, CRY1, CSAD,
CSAG1, CSDE1, CSF2, CSGALNACT2, CSKMT, CSRNP1, CSTB, CTIF, CTNS, CTSA, CTSB, CTSD, CTSF, CTTN, CUL3, CUL4A, CUL5, CUTA, CUX1, CYB561D2, CYB5D1, CYB5R5, CYCS, CYP20A1, CYP4V2,
CYTH1, CYTH3, D2HGDH, DACT3, DANCR, DAP, DARS2, DAZAP1, DAZAP2, DBF4, DBI, DBP, DCAF10, DCAF11, DCAF13, DCAF17, DCAF6, DCHS2, DCK, DCLRE1A, DCLRE1B, DCPH1, DCTN2, DCTN4, DCUN1D4,
DCUN1D5, DCXR, DDAH2, DDB1, DDIT3, DDIT4, DDOST, DDX18, DDX21, DDX25, DDX28, DDX31, DDX3X, DDX42, DDX49, DDX5, DDX50, DDX54, DDX55, DDX59, DEAF1, DECR2, DENND4A, DENND6A, DEPDC1,
DEPDC1B, DEPDC7, DERL1, DERL3, DESI2, DFFA, DGCR6, DGCR6L, DGKH, DGLUCY, DHCR7, DHDDS, DHODH, DHPS, DHRS13, DHRS2, DHX34, DHX35, DHX37, DHX40, DHX58, DHX9, DIABLO, DIAPH1, DIMT1,
DIP2A, DIP2B, DLEU2, DLG1, DLG2, DLX2, DMAC1, DMAC2L, DMTF1, DNA2, DNAAF1, DNAAF10, DNAAF19, DNAAF5, DNAAF6, DNAI2, DNAJB1, DNAJB12, DNAJB9, DNAJC11, DNAJC12, DNAJC13, DNAJC16, DNAJC17, DNAJC2,
DNAJC30, DNAJC8, DNAJC9, DNAJC9-AS1, DNLZ, DNPH1, DOHH, DOLK, DOLPP1, DPAGT1, DPH1, DPH3, DPP3, DPP7, DPP8, DRC10, DRC3, DRC9, DSCC1, DTWD1, DUS2, DUS3L, DUS4L, DUSP1, DUSP13B,
DUSP23, DUSP3, DUSP7, DVL2, DXO, DYM, DYNLT2, DYRK1A, DYRK1B, E2F3, E2F6, EAF1, EARS2, EBAG9, EBNA1BP2, EBP, ECE2, ECSIT, EEA1, EEF1AKMT3, EEF1D, EEF1G, EEF2, EEF2K, EEPD1,
EFCAB12, EFCAB13, EFEMP2, EFL1, EFTUD2, EGLN2, EGR1, EGR3, EIF1, EIF1B, EIF2A, EIF2B1, EIF2B3, EIF2S1, EIF3A, EIF3B, EIF3F, EIF3K, EIF4A1, EIF4A2, EIF4B, EIF4E, EIF4EBP1, EIF4EBP3, EIF4G1,
EIF4H, EIF5A2, EIPR1, ELAVL3, ELK1, ELP3, EMC1, EMC2, EMC9, EME1, EME2, EML4, EN2, ENKUR, ENO1, ENO1-AS1, ENOPH1, ENSA, EOGT, EP400P1, EPB41, EPB41L4B, EPC1, EPC2, EPG5,
EPM2A, EPM2AIP1, ERAP1, ERC1, ERCC6, ERF, ERGIC3, ERMARD, ERP29, ESD, ESF1, ESRRA, ESYT1, ETF1, ETFA, ETV1, ETV4, EXOC1, EXOC3, EXOC3-AS1, EXOC4, EXOSC10, EXOSC2, EXOSC3, EXOSC5,
EYA3, EZH2, EZR, FAABTP, FADD, FAF1, FAHD1, FAM117A, FAM13A, FAM161A, FAM168B, FAM174C, FAM216A, FAM234A, FAM241A, FAM32A, FAM3A, FAM3C, FAM47E, FAM53C, FAM76A, FAM76B, FAM78A, FAM86EP, FARS2,
FASN, FASTKD1, FASTKD4, FBXL13, FBXL19-AS1, FBXL2, FBXL5, FBXO27, FBXO31, FBXO33, FBXO4, FBXW4, FCGR2A, FCHSD2, FDFT1, FDPS, FDX2, FDXR, FEM1B, FEM1C, FEN1, FER, FER1L6-AS1, FGD6, FGF2,
FGGY, FHL3, FHOD1, FIS1, FKBP14, FKBP2, FKBP5, FKBPL, FLAD1, FLCN, FLJ25758, FLJ36000, FLJ42351, FLNC, FLOT2, FLYWCH2, FMC1, FMR1, FN3K, FNDC3B, FNDC8, FNIP1, FNTA, FOS, FOXA3,
FOXD1, FOXD3, FOXJ3, FOXM1, FOXO3, FOXO4, FOXP4, FOXRED1, FOXRED2, FRG1, FRG1BP, FSCN1, FTH1, FTL, FUBP3, FUCA2, FUNDC2, FUS, FUT1, FUT2BP, G0S2, G6PC3, GAA, GAB3, GABARAP,
GABPB2, GADD45G, GAL, GALC, GALE, GALNS, GALNT2, GALNT5, GALNT6, GALNT7, GALT, GANC, GAPDH, GART, GAS5, GATB, GATD1, GBA1LP, GBX2, GCHFR, GDAP2, GDI2, GDPD3, GEMIN5, GEMIN7,
GEMIN8, GET3, GET4, GFER, GFOD1, GGA2, GGN, GGT6, GID4, GIGYF2, GIPC1, GIT2, GK, GLA, GLE1, GLMP, GLOD4, GLS, GLUL, GLYR1, GMFB, GMNN, GMPPB, GNA13, GNAI3,
GNB1L, GNB2, GNL2, GNL3L, GNPDA1, GNPTG, GNS, GOLGA2, GOLGA4, GOLGA5, GOLIM4, GOPC, GP1BB, GPATCH3, GPBP1L1, GPC2, GPN3, GPR108, GPR132, GPR176, GPRASP3, GPSM2, GRB2, GRHPR, GRK6,
GRN, GRPEL2, GRWD1, GSTK1, GTF2A1, GTF2H1, GTF2H3, GTF2I, GTF3C4, GTF3C6, GTPBP10, GTPBP2, GTPBP3, GUF1, GUSB, GUSBP11, GYG1, H1-10, H1-10-AS1, H1-2, H1-3, H1-4, H1-5, H2AC11, H2AC12,
H2AC13, H2AC15, H2AC16, H2AC17, H2AC20, H2AC21, H2AC25, H2AC4, H2AC6, H2AC7, H2AC8, H2AX, H2AZ1, H2BC11, H2BC12, H2BC13, H2BC15, H2BC17, H2BC21, H2BC26, H2BC4, H2BC5, H2BC7, H2BC8, H2BC9,
H3-3B, H3C10, H3C12, H3C2, H3C4, H3C7, H4C11, H4C12, H4C2, H4C3, H4C4, H4C5, H4C8, H4C9, HACL2, HADH, HADHA, HADHB, HAGH, HAPSTR1, HARS1, HARS2, HBA1, HBBP1, HBP1,
HCFC1R1, HCFC2, HCG11, HCG25, HDAC1, HDAC2, HDAC4, HDAC5, HDAC7, HDGFL2, HDLBP, HEATR1, HECTD3, HELQ, HERC1, HERPUD1, HES1, HES4, HES6, HEXA, HEXA-AS1, HEXB, HEXIM1, HGS, HIF1A,
HIGD2A, HILPDA, HINFP, HIRA, HIRIP3, HKDC1, HLA-E, HLCS, HLTF, HMBS, HMGCL, HMGN1, HMGN2, HMGN4, HMGXB3, HNRNPA1, HNRNPA1L2, HNRNPA1P10, HNRNPA2B1, HNRNPA3, HNRNPAB, HNRNPD, HNRNPDL, HNRNPF, HNRNPH1,
HNRNPH2, HNRNPH3, HNRNPL, HNRNPM, HNRNPU, HNRNPUL1, HOOK2, HOXB2, HOXB3, HOXB4, HOXB6, HOXB7, HOXC10, HOXC13, HOXC9, HOXD9, HPD, HPS1, HPS3, HPS4, HPS5, HRAS, HS1BP3, HSCB, HSD11B1L,
HSD17B11, HSD17B14, HSD3B7, HSDL1, HSF2, HSP90B1, HSPA14, HSPA4, HSPA4L, HSPA5, HSPA9, HSPB6, HSPBAP1, HTATIP2, HUS1, HYPK, IBA57, ICAM1, ICAM4, ICAM5, ICE2, ID1, ID2, IER3, IER5,
IFNAR2, IFT46, IGF2BP1, IGF2BP3, IGF2R, IL34, IL40, IL4I1, ILF3, ILK, ILKAP, IMMP2L, IMP4, ING3, INO80, INO80C, INO80E, INPP5B, INSIG1, INTS14, INTS3, INTS4, INTS6, INTS6L, INTS8,
INTU, IP6K1, IPMK, IPO13, IPO4, IPO7, IPO9, IRF2BP2, IRF9, ISG20, ISOC2, ISX, ISYNA1, ITFG2, ITPKC, JADE2, JAGN1, JAKMIP1, JMJD6, JMY, JUN, JUNB, JUND, KANSL1L, KAT5,
KAT6A, KAT7, KBTBD2, KCNAB2, KCNH4, KCNH5, KCNJ18, KCNK5, KCTD5, KDM1A, KDM1B, KDM3A, KDM4A, KDM4B, KDM4C, KDM6A, KEAP1, KHDC1L, KHDRBS1, KHK, KHSRP, KIAA0513, KIAA0586, KIAA1586, KICS2,
KIDINS220, KIF2A, KIFC2, KIFC3, KLF1, KLF11, KLF15, KLF16, KLF9, KLHDC10, KLHDC3, KLHL12, KLHL21, KLHL22, KLHL24, KLHL28, KLHL32, KLK8, KLKP1, KLLN, KMT2E, KPNA2, KPNA3, KPNA4, KPNB1,
KPTN, KRT18, KRT8, KRTDAP, KYAT1, KYAT3, L2HGDH, LACTB2, LAMB3, LAMP1, LAMTOR1, LAMTOR3, LAMTOR4, LAMTOR5, LAP3, LAPTM4A, LAPTM4B, LARP7, LATS2, LBH, LCMT1, LCN2, LCORL, LDAH, LDHA,
LDHB, LDLR, LEFTY2, LENG1, LENG8, LEPR, LETMD1, LGALS8-AS1, LIG3, LIMA1, LIMD1, LIN28A, LIN28B, LIN52, LIN54, LIN7B, LINC00235, LINC00273, LINC00471, LINC00482, LINC00652, LINC01465, LINS1, LIPC, LMAN2,
LMLN, LMNA, LMNB1, LMOD1, LMTK2, LNP1, LNPK, LOC100129917, LOC100131289, LOC100132356, LOC100134368, LOC100268168, LOC100270804, LOC100272217, LOC100287944, LOC100288069, LOC100289361, LOC100506023, LOC100506713, LOC100507194, LOC100507462, LOC100507557, LOC100630918, LOC143666, LOC148413,
LOC153684, LOC256880, LOC283335, LOC283922, LOC284023, LOC285484, LOC391322, LOC439994, LOC440600, LOC63930, LOC642236, LOC642361, LOC643406, LOC644145, LOC644961, LOC648691, LOC652276, LOC90246, LOC93622, LONP1, LONRF3, LPIN2, LPXN, LRFN4, LRG1,
LRIF1, LRP8, LRPPRC, LRRC37A3, LRRC47, LRRC56, LRRC58, LRRC61, LRRC8A, LRRC8B, LRRC8D, LRRIQ4, LSM5, LTAP1, LTBP4, LTN1, LUC7L2, LUZP1, LYL1, LYPD3, LYRM4, LZIC, LZTFL1, LZTS2, M6PR,
MAD2L1, MAD2L1BP, MADD, MAFF, MAFG, MAFG-AS1, MAGEA12, MAGI3, MAK16, MAMSTR, MAN1A1, MAN1B1, MAN1C1, MAP1LC3B, MAP1LC3B2, MAP1S, MAP2K7, MAP4K1, MAPK1, MAPK12, MAPK13, MAPK3, MAPK8IP1, MAPRE1, MARCHF3,
MARCHF6, MARCHF8, MARF1, MARK2, MAST2, MAST3, MASTL, MAT2A, MATCAP2, MAX, MAZ, MBD5, MBD6, MBTD1, MCCC1, MCCC2, MCIDAS, MCL1, MCM2, MCM4, MCM7, MCM8, MCOLN1, MCRIP1, MCUR1,
MDN1, MEA1, MED13, MED13L, MED15, MED23, MED24, MED28, MED29, MEGF9, MELTF, MEPCE, MESD, METAP1D, METTL1, METTL23, METTL26, METTL6, METTL8, MEX3D, MFHAS1, MFN2, MFSD1, MFSD11, MFSD12,
MGA, MGME1, MGST3, MIAT, MIB1, MIB2, MICAL2, MICOS13, MICU1, MID1IP1, MIEN1, MIGA2, MIMS1, MINDY2, MIPEP, MIR10A, MIR1181, MIR1207, MIR1238, MIR1282, MIR130A, MIR130B, MIR142, MIR144, MIR1470,
MIR148A, MIR17HG, MIR199B, MIR26A2, MIR301B, MIR3064, MIR3143, MIR3154, MIR3188, MIR3190, MIR3191, MIR3193, MIR320B1, MIR3648-1, MIR3652, MIR3678, MIR3687-1, MIR378D2, MIR3912, MIR3917, MIR3928, MIR4256, MIR4273, MIR4274, MIR4276,
MIR4279, MIR4449, MIR4461, MIR4470, MIR4471, MIR4492, MIR4514, MIR4519, MIR451A, MIR451B, MIR4522, MIR4530, MIR4637, MIR4647, MIR4681, MIR4687, MIR4716, MIR4726, MIR4732, MIR4734, MIR4738, MIR4750, MIR4792, MIR484, MIR5047,
MIR611, MIR632, MIR636, MIR639, MIR663A, MIR663B, MIR762, MIR933, MIRLET7I, MITD1, MKLN1, MKNK1, MLF1, MLH1, MLLT6, MLX, MLXIP, MMAB, MMS19, MMUT, MNT, MOB1B, MOB2, MON1A, MORC2,
MORC3, MORF4L2, MPC2, MPV17, MRFAP1L1, MRM1, MRM3, MRPL15, MRPL17, MRPL22, MRPL24, MRPL27, MRPL30, MRPL34, MRPL36, MRPL37, MRPL40, MRPL41, MRPL45, MRPL45P2, MRPL48, MRPL51, MRPL53, MRPL55, MRPS14
